# labellar taste bristle

Organism: Drosophila melanogaster
Source: FlyBase phenotype annotations (phenotypic class, or the anatomical structure affected)

Gustatory bristle on the outer surface of the labellum (Shanbhag et al., 2002). It is innervated by either 2 or 4 chemosensory neurons and one mechanosensory neuron (Shanbhag et al., 2002). There are 31 of these on each side, which can be divided into three subtypes based on length and number of chemosensory neurons, but there is some variability in the number of each subtype (Shanbhag et al., 2002).

Genes whose perturbation gives this phenotype (7):
- gustA (gustatory-defective A): gustA<unspecified> PMID:6787393
- ppk28 (pickpocket 28): ppk28<Δ> PMID:20364123
- gustB (gustatory-defective B): gustB<x5> PMID:3670396; gustB<x7> PMID:3670396
- Kap3 (Kinesin associated protein 3): Kap3<V6> PMID:21233284
- Gr33a (Gustatory receptor 33a): Gr33a<1>; Gr33a<1> PMID:19765987; Gr33a<GAL4> PMID:19765987; 1 more
- Gr5a (Gustatory receptor 5a): Gr5a<ΔEP19> PMID:16763022
- Poxn (Pox neuro): Poxn<ΔM22-B5> PMID:12421707

Further genes annotated to more specific terms (24):
trpl, Ir67a, Gr22e, alka, Gr39b, Ir56b, Ir76b, Gr98a, Ir94f, Ir25a, Gr64a, Gr22f, Gr59c, Gr32a, Ir7c, TrpA1, OtopLa, Galphao, Gr9a, Ir7a, Gr8a, Ir7g, Obp49a, Ir51b

Identifier: FBbt:00004162
Synonyms: lateral sensillum of labellum
Parent terms: is a adult head bristle; is a adult labellum sensillum; is a taste bristle; is a mechanosensory chaeta
Child terms with annotated genes: large labellar taste bristle (9); short labellar taste bristle (21); bitter-sensitive labellar taste bristle (17)
